# dorsofrontal pretectal nucleus

Organism: Mus musculus (genes given as human orthologs)
Source: Harmonizome dataset Allen Brain Atlas Adult Mouse Brain Tissue Gene Expression Profiles
Set type: tissue
Association: gene-tissue associations by differential expression of gene across tissues
Measurement: gene expression by in situ hybridization

High expression (752):
MPI, PCGF5, PLCB2, GLI3, MAU2, MCTS1, NPR2, TTC27, AMTN, ASB10, PCDHA5, SLC25A42, GLG1, KRTDAP, GID4, DCTN2, NPRL3, UBP1, SLC39A11, UCHL3, MARCHF11, MYO1H, ZPLD1, POPDC2, ABHD13,
GREM1, U2SURP, NEK6, C19orf18, CPD, GDPD4, OR4C3, TTC36, AKNAD1, KLHL22, F2R, DTX3, PKIB, ADGRD1, PDAP1, CBLN2, BHLHE23, GPR151, MARCHF9, ERP27, PLA2G4F, PTPRS, OR4M1, UMPS, PPP1R11,
TANC2, MMP28, NEIL1, TRIM36, CYB5D2, DUSP4, STAG2, PCDHB5, VGLL2, KCNJ11, RASGRP3, SLC25A34, SLC10A2, GNAT2, LPAR1, DCAF13, DENND4C, CAPN13, PTCHD3, DDX41, ELFN1, CDHR5, PRKCQ, DNAJC4, NALCN,
CWF19L2, WFDC5, PIGB, STK32B, PCNX4, CDR2L, NAALADL2, WRAP73, RTP2, MGAT4C, GPBP1, SLC6A14, OR6N1, IFT70B, MPZL3, NLRC5, TNFRSF13C, SCML4, ATXN7L2, YWHAG, MMP10, MIB2, CXorf66, CDA, TCEANC,
PRDM1, MYO3B, ST18, PAPSS2, DNHD1, PRKD2, VAMP3, TRPC6, CCAR1, MMP12, CNMD, TYW1, IL17D, SLC25A41, NRN1, ARHGAP9, ACBD7, PRC1, KIAA0232, FSHR, SLC30A8, PXYLP1, CGA, DLC1, EQTN,
PHF7, GLRX2, POU5F1, HTR4, CLPSL2, FXYD3, CXXC1, DUSP23, CEP112, FAM13C, HJV, DCAKD, RALGAPA2, ZNF628, BRDT, NUDT13, SYK, SLC7A13, PRDM11, SEMA3D, SSBP1, HGD, KCNH8, CPLANE2, SLC25A27,
LYRM4, PPP1R3B, NWD2, BABAM2, LIN28B, FNDC8, TNFSF4, TEKT4, FGG, CRLF1, SCN3A, PUDP, SPOCK3, TMEM127, ROBO1, RSL1D1, IFT43, LAMC3, HOATZ, CCNA1, EPHA1, MRPL33, ZNF787, TEKTL1, STXBP6,
WFIKKN2, RAG1, CCDC97, GGCX, GLOD4, LRP6, SPACA7, NUP98, TSSK4, CARMIL1, TERB2, INSL6, FAM167B, DNM2, ACOX1, RLN1, TLR9, GPT2, ULBP1, PIP5K1A, SLC2A4, FBXL13, NR3C1, NARF, TRMT1L,
TBC1D25, CFAP57, TMEM71, PDZD11, DAND5, TAOK2, RAP1B, MMP8, BTG4, TRIM11, PLOD2, TAB1, LRRTM4, ATP7B, ALX3, DCPS, PIK3R6, CATSPER3, RNF220, ARSJ, NPR1, FAM217B, MME, NECAB3, GRIN2D,
CHST10, CHRNA3, TNC, SLC24A1, OR51F2, NOTO, MED28, LHFPL2, FFAR3, PRPF40B, DUSP22, DBX1, PYGL, TUBGCP5, C1orf50, BTLA, CFAP157, ZNF579, CYP2C8, LIN37, MRPS9, STXBP4, MED13, STX5, NPHS1,
VHL, CFI, XRN1, ZBTB4, LHFPL3, C4orf33, TCF7L2, ZNF18, USP34, CSRP3, SAXO5, RTCB, OR52L1, ADGRF5, PTPDC1, UTP18, HIP1R, DPP7, OR10W1, GYS2, MYOM3, SOCS3, PARVB, XRRA1, BBX,
CYS1, RBMS3, CTNNBIP1, PMPCA, FFAR2, EPHA7, NR2C2AP, CIB4, PAOX, KLF13, OR10A2, PRRG1, KRT71, TREML2, GRM6, ZNF23, PNN, FAM81B, GLB1L3, LYPD6, FGFBP3, IFT140, WDFY1, NXT2, SPRY4,
EPHA8, TOGARAM2, C1QB, KRT76, LRRC3B, OPRM1, ZNF512B, LYST, FDXR, ZPBP, CHST14, TCF21, MYCBP, SELENOV, CCT2, RMC1, PAQR3, HMGCLL1, DNAJA3, GABPA, CCNL1, BRD1, RFX6, KCNU1, ZNF277,
GRK4, ZNF551, LEMD3, TNFSF13B, CDC23, PI4KA, RAD1, ATF4, CACNA2D4, PDE6B, CPSF1, GPR55, ATAD2, FAF2, LRRC46, KRT40, SYT8, MLF1, RBIS, PLIN1, CBFA2T3, RASL10A, MBD6, ZCCHC17, A3GALT2,
DDX59, VRK1, YWHAQ, RFC1, DPEP2, MAP10, YPEL4, MCUB, LOC100506944, PLA1A, GOT1L1, BRCA2, DGKZ, SMARCD1, MARK2, ZCCHC18, NUBPL, CD209, SEC16B, HGH1, TBX22, MYO5C, DNAJC5B, TTC13, DNAJC9,
FGB, KCNJ9, TMEM107, TEKT1, ZNF726, PTPN14, MAST4, VPS45, MED16, SLC25A21, NPVF, CTNNB1, PPIE, SYCP2, COMMD2, HPSE2, DALRD3, NTF3, PRSS33, LY6G5B, ERICH6B, CDK5RAP3, ZNF354C, THADA, MUSTN1,
FZD5, TMEM87B, DHX35, CBX7, LRCOL1, NR1H4, PAX1, MEGF11, RAD21, NTN4, LSG1, ALG3, RBPMS2, RAB33A, LDHD, KLRB1, FREY1, TNFRSF25, PLCXD2, REEP2, GUCY2D, ADAMTS3, SLC38A5, TGM6, RHOBTB2,
CNST, C19orf53, TAS2R41, LIPK, ARMCX6, ATG13, HMBS, CNOT8, CD69, METTL15, NIM1K, LRCH2, BLTP2, ABHD17C, NRM, SELP, SSC4D, DCSTAMP, SERPINA7, RWDD4, ACSS1, GPN1, SPSB3, SFI1, WDR33,
ADGB, DDX31, ID3, OR4K1, BACE2, PCDHB8, MFSD1, GBP6, CCDC169-SOHLH2, DTL, CBFB, CLEC4G, EME1, WWTR1, CLVS2, HPN, EVPL, SAXO6, WDR43, UNC45B, UAP1L1, DNAJC25, RHBDL3, PCDH10, KLK12,
LCN2, FZD7, SNX31, ABCA12, TEX38, HBEGF, PDE6C, PRAP1, GABBR1, HES3, TBC1D10C, FOXS1, MS4A8, GTSF1, RNF111, MPHOSPH10, SEPTIN12, SHPRH, ZNF689, GRIP1, DLGAP5, EMG1, CIITA, MED25, AMIGO2,
SPA17, PIRT, COL12A1, POLQ, VANGL1, FUBP3, GPALPP1, MAP3K6, DAPK1, INTS14, SLC29A1, POLR2F, CHFR, MTUS2, CDKL1, MIA, BBS9, MGA, MAOA, PLPP4, SMCO1, ZNF384, TBP, OBI1, ZAP70,
TOLLIP, DDX11, ACOT1, AURKAIP1, FAM3B, FBXO25, OR10Q1, PNKP, DSG4, RRAS, CCL24, GIGYF2, PRSS41, CNPY4, BEX4, ABCC4, TTC16, KCTD14, WIF1, SHOC1, TDRD6, CACFD1, RB1CC1, LRP1B, S100A8,
SETX, CERS6, EHF, ZNF423, GPRC5A, LAT2, SLC15A4, KLHL34, ADCK5, C8orf76, OGFOD2, DNAL1, C10orf53, ANKRD1, RSAD2, LINGO2, ZSWIM4, CNTN5, CHCHD4, SLC35E2B, KRT75, MRPL9, PRSS45P, COL5A3, RNASE9,
FAM20A, MYO15A, SCAF11, DNAJC6, ACMSD, ELK4, SEPTIN10, GSX2, CHM, STK33, RAD50, TMEM150A, AXIN2, ZBTB11, CCL3L3, TMEM171, ING2, ETFBKMT, PCDH9, AGPAT2, TDO2, UBALD2, SENP2, ZDHHC18, AHDC1,
KCTD8, HIGD1A, CDK7, PRG2, ZNF566, CAPN15, GSAP, ACTN2, TKTL2, MED17, POPDC1, ATG4B, GGNBP2, NFKB2, C1S, FAM169A, LY6G6C, UBE2E3, SLITRK6, NTNG1, LBR, THSD7B, DNMT3L, RPP25L, KCTD20,
SIGLEC1, GABBR2, FUT7, ANKLE1, NPTX2, PLEK, ZNF518B, HIGD1C, CHST2, PRF1, TRNT1, ZC3H12A, UGT3A1, HIF3A, FGD5, AGXT2, DSP, CACUL1, USP53, PPP1R3F, RFX3, TROAP, CHORDC1, STX12, CXCL2,
SNX29, AIPL1, C8orf58, MORN2, CD3E, XKR9, GNAI3, SMAD5, F2RL2, KCNK5, SLC37A2, MITD1, POLR2A, ZDHHC22, MRGBP, PCGF3, KLHL21, HTR2C, UBQLN2, GPR179, MATCAP1, REG1B, TRIM10, LRFN5, KDM4C,
LCORL, BPIFB4, TXN2, GPBP1L1, DOT1L, KAT7, NAA25, CAV3, FSIP1, CFAP141, SUPT16H, SERPINB12, LOC101929327, ADRA2C, UPK3B, MAGEB18, TAF1, CACHD1, RAPSN, KLK14, BCDIN3D, CHRNB3, COL15A1, PROX1, NCK2,
DDX18, PDS5A, LIN9, OR4K2, SLC46A2, OR1L6, L1CAM, TRAPPC11, EEF1G, SLC51B, HSPA12B, C1RL, PDXK, IGF2R, GGN, SHISA9, EZH2, DAPP1, RSPO3, CST7, IRX2, WDR36, ZNF608, CIRSR, ZWILCH,
DGKI, SYPL2, RNF114, TRMO, CTNS, PBK, ALX4, RBBP5, RAMP3, MRPL38, NEK7, SMYD3, CCL25, MAST2, CCDC89, TP73, PPP1R26, AGO2, TECTA, PDIA2, RBM12B, SPATA25, NUP85, VWA3B, TRIT1,
HBP1, DENND6A

Low expression (695):
ADH7, FAM149B1, SDCBP2, UBE2F, ZNF580, AHSG, EMILIN2, DEPP1, PAFAH2, PRKCI, CTF1, NRAS, MELK, TNN, ROPN1L, RAB19, XPA, INTS7, BIK, PIPOX, FAIM, NUAK1, STC1, SLC16A8, SLC38A7,
F2, ACKR4, GALK1, CXCL16, UGT2B10, COL9A1, STN1, KCNE2, ERBB2, FOXP3, CCDC70, EPX, TMC2, ADAM19, SLC9A3, LACTB, TCIM, SINHCAF, MRPS12, CNTD1, MED23, S100A9, SGCD, HESX1, IL20RB,
ETAA1, CCKBR, CRACR2A, DUOXA1, KCNH3, SCYL3, TXLNA, POLR2B, MRPS2, SPON2, MDC1, HTRA1, RAB7B, NIPBL, ADAT2, CTH, S100A5, BBLN, SLC16A14, TAP2, TEX22, MAPKAP1, SLC10A7, SNRNP27, METRNL,
APLF, RUSC1, SCN11A, CREB3L3, TUT7, ETV6, MPZ, ST6GALNAC4, SLC16A4, NLRP10, SDF2L1, TMEM140, ZZEF1, SLC28A2, PROCR, CCDC14, MS4A6A, ATG10, INHBC, LCMT1, GTF2H2, KRT7, CCN5, MAPRE1, PEX11A,
TREML1, ZBTB7C, PROSER1, MTERF2, ADAMTSL5, EVA1A, SYCN, MMP11, PLA2G10, TMPRSS11E, NFU1, EXOC3L4, TGFBRAP1, ZNF454, TRAPPC2L, NR1I3, SKA2, CAMKMT, CCDC42, NASP, GNPDA2, BCR, AMZ1, PDE11A, CDCP2,
PPM1J, TBXA2R, DKKL1, ARG1, CALN1, KASH5, SFRP1, TRAT1, SLC68A1, SHISAL2B, PRDM6, IAPP, GSTM5, MYPN, EIF6, RFC3, GPT, ANKRD49, ATP6V1G3, LGALS2, SPATA16, ZNF654, EXOSC6, ZNF691, DIABLO,
ANKRD2, DLX2, PADI1, PRELID3A, VIL1, GPR143, CD4, ADAMTS14, TRAF3IP3, PTGIR, DET1, MUC6, OOSP2, BTN1A1, ADRA2A, MNX1, ADGRF2P, TFAP2A, SSTR5, SBSN, TLR8, HCN1, PARP3, HADHA, SSTR3,
F5, PCDHAC2, OVCA2, EZR, FBLN5, GOLT1A, KIT, CRP, SATB2, OR5A1, ACTN4, ZRANB3, RARRES1, ZKSCAN8, TXK, SELENOO, RNPEPL1, BTK, IMPG2, PPP1R7, STAT5B, MDFIC, PSMA8, FFAR4, RNF185,
ABCC1, HCAR2, NSUN5, HAO1, ZNF202, JAK2, ZMAT5, SLC31A1, TIMD4, HTR3B, CRH, CSNK2B, CHD9, CRISPLD2, MPZL2, YIPF6, DHRS11, FBF1, CLIP4, ANKRD16, QTMAN, CHPF, TRDN, ZG16, S1PR4,
GPR87, SPTY2D1, ARHGAP25, NAA60, URGCP, EIF3B, DMP1, ATP6V0A4, ENY2, CHD1, PKD2, GPR84, CMTM3, ZFAT, STK31, CRYBB1, ACADVL, AKAP6, LRCH4, SLC33A1, CLIC5, MAGEA11, TCAF2, ADAMDEC1, CANT1,
NIBAN1, MRPL32, SLC4A1, CFAP263, STKLD1, LSM2, DHX29, RPP14, NAA10, HELQ, ADM, TRIM25, TRIM60, MEP1A, DAZ2, BRAT1, SRMS, SLC16A6, SLC31A2, KMO, IL17A, RNF139, TMEM255B, LIAS, TEX56P,
PI15, AGTR1, CDC34, LYPD4, DCAF15, STEAP1, PABPC1L, BCL2L11, TBC1D2, LARP7, THG1L, RAB39A, ZC3HC1, SLCO4A1, HAPSTR1, GFUS, EIF2A, ALKBH4, SMS, SGCA, MRPL4, HAUS3, AKT2, OTOL1, F7,
NXPH4, PROC, COL23A1, SLC26A8, ST6GALNAC6, ZBTB48, SERTAD1, GALNT11, PRKCZ, PLBD1, ELOVL3, CCKAR, TMEM101, PRSS12, FAT1, SAMD4B, TIRAP, RRP36, IDNK, DPH7, GNAZ, IL18BP, FGL2, PPP2CA, HOMER3,
SPC24, VILL, RPUSD1, PUSL1, P3H1, THBD, RASSF6, SAMD15, ARFIP1, FGF20, NOP10, ETV3, MST1R, CBY3, MELTF, ADGRG3, PPP1R9B, SLA, MRPS35, PAICS, ALOX12B, SLC35F6, ERCC3, RHOB, ZBTB46,
RPH3A, SIL1, EEF1AKMT1, PIGM, SCN4A, WWC2, RAB22A, SLC4A10, BTG3, ANKRD13C, SLC30A4, CBX3, C1orf35, DCAF17, PFKFB4, GNPTAB, TRMT9B, LOC152586, SLC43A1, NELFE, DEPDC1B, ACADL, ART4, PTPN20, FBLN7,
STK40, GEN1, EMD, SLC2A10, CAVIN2, WNT7A, SOST, LRFN4, SYNRG, NAA30, PNPLA1, NQO2, NXNL2, ANKRD29, ARX, TNFRSF12A, MPG, DNAH10, SLC17A5, HMOX1, ABCA8, HINFP, LRP2BP, ADAM2, KCNIP1,
MCOLN3, TOR1B, TERF1, SHISA5, TKFC, GIN1, FGFR1OP2, CCDC157, AP4B1, PAX8, SMG5, JAML, ARAP1, DPH2, MSRB2, COX6B2, ATP12A, GNAT1, B3GALNT2, PTPRT, OSBPL6, ECSIT, PAPOLA, RND3, MTMR9,
BOP1, GZMH, ZNF274, PHTF1, RNF115, EEFSEC, TLR5, SH3BP5, DUSP2, ITPRIPL1, CENPH, FSTL3, GDF2, FBXO36, BID, TMEM143, P4HA2, MBNL3, CEP20, TXNDC8, TMEM14C, TRH, LOC101929469, DNASE2, TAF1D,
SLC35B2, MARCHF2, ARF4, ARFGEF3, YAP1, TSSK2, CTSK, PDPN, NCAPD2, RBCK1, PIP5K1C, PID1, SHROOM2, COPB2, FBRSL1, IL17RD, TUBA1B, NPHP4, ZCCHC4, PPARG, IL36R, KCNB2, TMEM218, TSSC4, MAP3K13,
ZCWPW2, PSEN2, ATP6V0D2, APPBP2, EDAR, TGS1, LRRC26, FOXD4, MCEE, FHL2, SLC25A53, XK, LRRK2, OPRD1, COL14A1, APEX1, COL6A1, AP3S2, KCNA10, RAB29, PER2, ARHGAP26, RAX, ABCF1, CD302,
CKAP2L, ACTBL2, CFAP20, URB2, LCP1, PHACTR1, MAGEB5, FCMR, ACADS, UGP2, GM2A, TMEM219, TASP1, PGBD1, OTP, DOK5, RHOD, KIAA2013, CNBD2, THOP1, ADRM1, KRTCAP2, PROZ, HLA-A, RCAN1,
COL20A1, CFAP298, COX11, C5orf47, CD226, CENPQ, CERCAM, SDF2, C3orf38, SHBG, P2RX3, ILRUN, FRZB, EPS8L3, NFXL1, CYP4F8, ARHGEF9, MRPL12, PPP2R2A, ALOX5AP, TWF2, OAZ3, GLP2R, MFAP3L, TMEM267,
TMEM39B, RPS6KA6, UGGT1, TMCC3, TENT5D, ZDHHC3, LPAR3, MTF1, QPCT, EPS15L1, MRPL52, OSGEPL1, FBXL21P, TTC23, GLMP, OTULINL, GAB2, CDC20, RUNDC1, KMT5C, IL20RA, BPIFB2, MYO1F, GZMK, OAS1,
MYH11, CTNNAL1, LSMEM1, MVP, CSRNP2, PRPF8, RBP4, NSMCE1, CCDC80, GMFB, MGST2, AQP5, SEPTIN1, FSCN2, MRGPRX3, ARHGEF12, UBA7, C1orf74, UBXN11, PGR, TRMT5, XRCC6, STON2, TRAPPC1, CCDC102A,
ACE2, NTRK3, NAPA, PNPT1, PARVA, MYDGF, IGF2BP3, HDDC2, NOAZFP, ZDHHC13, LRRIQ1, STX19, SPTLC3, AAR2, TGM1, ZNF438, PLCE1, TMPRSS11D, STYXL1, CKM, ACTB, ALDH1L2, ABCD4, EIF4A3, PMCH,
PHKG1, MEIS2, GPN2, IL7, DPP3, GALNT4, HOXD3, BRD3, VPS13A, LMX1B, USO1, ELL3, CYP1A2, DDAH2, LNPK, APOC2, ERBB3, RAB2B, ESRP2, ZCCHC8, CXCR3, CD200R1, PDIA3, LEFTY1, GPKOW,
PSMD12, DBT, ZNF513, GAL3ST4, FURIN, SNRPB2, PHPT1, CAMK2G, VIP, NUBP1, GTF2F2, HOXA3, DNAJB12, HAX1, MYCT1, PSPH, POLR3A, GBP3, DPF2, MCRIP2, MYH4, FAM76B, NDST3, POU2F1, IFIT2,
WDFY4, RBBP8, GTF2H4, ZNF750, CDX2, LOX, ENTR1, SPMIP8, PTAFR, C21orf91, ABRAXAS2, LCK, ENTPD6, ACSS3, SUCNR1, SCO1, SPIRE1, PRR3, CNIH2, NCBP1
